# leukocyte migration

Organism: Danio rerio
Source: Gene Ontology annotations
Aspect: biological process
Evidence codes: IBA biological aspect of ancestor; IEA electronic annotation; IMP mutant phenotype

The movement of a leukocyte within or between different tissues and organs of the body.

Genes annotated directly (3):
- hsp90ab1 (heat shock protein 90 alpha family class B member 1): acts upstream of or within, IMP PMID:25810397 | involved in, IEA
- itga3a (integrin subunit alpha 3a): involved in, IBA
- itga6l (integrin, alpha 6, like): involved in, IBA

Further genes annotated to more specific terms (32):
nsmaf, ccl25a, cxcr2, cxcr3.2, cxcl8b.1, nox5, gpr183b, saa, spint1a, srp54, csf1ra, ninj1, sele, jagn1a, pik3cg, tbx21, itgb2, cxcl8a, yrk, mmp13a.2, pikfyve, mmp13a.1, myd88, jagn1b, duox,
il1b, ch25h, s1pr4, trim33, podxl2, gpr183a, dock8

Identifier: GO:0050900
Synonyms: immune cell migration; immune cell trafficking; leucocyte migration; leucocyte trafficking; leukocyte trafficking
Parent terms: is a immune system process; is a cell migration
Child terms with annotated genes: leukocyte migration involved in immune response (2); leukocyte migration involved in inflammatory response (5); leukocyte chemotaxis (23); cellular extravasation (2); mononuclear cell migration (13); myeloid leukocyte migration (24)
